Gene list: Chylothorax
Species: Homo sapiens
Database: Harmonizome dataset DisGeNET Gene-Disease Associations
Description: Accumulation of excessive amounts of lymphatic fluid (chyle) in the pleural cavity. (Human Phenotype Ontology, HP_0010310)
Link: https://www.disgenet.org/browser/0/1/0/C0008733
Set type: disease
Association: gene-disease associations curated from genetic association studies
Measurement: genetic association by data aggregation from genome-wide association and other genetic association studies

Genes (23):
- ACR (acrosin)
- ADAMTS3 (ADAM metallopeptidase with thrombospondin type 1 motif 3)
- ADIPOQ (adiponectin, C1Q and collagen domain containing)
- BTNL2 (butyrophilin like 2)
- CCBE1 (collagen and calcium binding EGF domains 1)
- CFD (complement factor D)
- FAT4 (FAT atypical cadherin 4)
- FLT4 (fms related receptor tyrosine kinase 4)
- FOXC2 (forkhead box C2)
- GDF1 (growth differentiation factor 1)
- HLA-DRB1 (major histocompatibility complex, class II, DR beta 1)
- ITGA9 (integrin subunit alpha 9)
- KIF11 (kinesin family member 11)
- MAP4K4 (mitogen-activated protein kinase kinase kinase kinase 4)
- PPP1R13L (protein phosphatase 1 regulatory subunit 13 like)
- RASA1 (RAS p21 protein activator 1)
- RIT1 (Ras like without CAAX 1)
- RNH1 (ribonuclease/angiogenin inhibitor 1)
- SHC3 (SHC adaptor protein 3)
- SOX18 (SRY-box transcription factor 18)
- SST (somatostatin)
- TSC1 (TSC complex subunit 1)
- TSC2 (TSC complex subunit 2)
